Gene list: Severe Bronchopulmonary Dysplasia
Species: Homo sapiens
Database: Harmonizome dataset DisGeNET Gene-Disease Associations
Link: https://www.disgenet.org/browser/0/1/0/C3274515
Set type: disease
Association: gene-disease associations curated from genetic association studies
Measurement: genetic association by data aggregation from genome-wide association and other genetic association studies

Genes (12):
CCN2 GDF2 HLA-A HLA-DRB1 NFE2L2 NFKBIA NQO1 RBM45 SFTPC TIRAP TLR5 TNF
